absent gallbladder
Mus musculus, Mouse Genome Informatics, Mammalian Phenotype annotations of single-gene genotypes

absence of the organ which serves as a storage reservoir for bile

Identifier: MP:0003250
Synonyms: absent cholecyst; absent gall bladder
Parent terms: is a abnormal gallbladder morphology

Genes whose perturbation gives this phenotype (4):
- Foxf1 (forkhead box F1): Foxf1<em1Vvk>/Foxf1<+> PMID:31199666
- Hes1 (hes family bHLH transcription factor 1): Hes1<tm1Fgu>/Hes1<tm1Fgu> PMID:14702043
- Hlx (H2.0-like homeobox): Hlx<tm1Rph>/Hlx<tm1Rph> PMID:8557196
- Onecut1 (one cut domain, family member 1): Onecut1<tm1Flem>/Onecut1<tm1Flem> PMID:11934848
